# Joubert syndrome 14

Organism: Mus musculus
Source: Alliance of Genome Resources disease annotations
Evidence codes: IEA electronic annotation

A Joubert syndrome characterized by severe mental retardation, hypoplasia of the cerebellar vermis and molar tooth sign on brain imaging, hypotonia, abnormal breathing pattern in infancy, and dysmorphic facial features that has material basis in homozygous or compound heterozygous mutation in the TMEM237 gene on chromosome 2q33.

Associated genes (1):
- Tmem237 (transmembrane protein 237): implicated via orthology, IEA based on TMEM237 (Hsa)

Identifier: DOID:0110983
Synonyms: JBTS14
Parent terms: is a Joubert syndrome; is a intellectual disability
